# Disorders of Excessive Somnolence

Organism: Homo sapiens
Source: Harmonizome dataset HuGE Navigator Gene-Phenotype Associations
Set type: phenotype
Association: gene-phenotype associations by automated GWAS curation
Measurement: genetic association by text-mining

Genes (17):
CTLA4, COMT, DRD2, HCRT, DRD4, NPS, CYP2D6, TRIB1, HLA-DRB1, CLOCK, APOE, DRD3, CPT1B, HLA-DQB1, CHKB, HCRTR2, MAOA
